# language disorder

Organism: Xenopus tropicalis
Source: Alliance of Genome Resources disease annotations
Evidence codes: IEA electronic annotation

A communication disorder that involves the processing of linguistic information.

Associated genes (10):
- ankk1 (ankyrin repeat and kinase domain containing 1): implicated via orthology, IEA based on ANKK1 (Hsa)
- arpc4 (actin related protein 2/3 complex subunit 4): implicated via orthology, IEA based on ARPC4 (Hsa)
- cacna1i (calcium channel, voltage-dependent, T type, alpha 1I subunit): implicated via orthology, IEA based on CACNA1I (Hsa)
- cct3 (chaperonin containing TCP1 subunit 3): implicated via orthology, IEA based on CCT3 (Hsa)
- drd2 (dopamine receptor D2): implicated via orthology, IEA based on DRD2 (Hsa)
- foxp2 (forkhead box P2): implicated via orthology, IEA based on FOXP2 (Hsa)
- gabbr1 (gamma-aminobutyric acid (GABA) B receptor, 1): implicated via orthology, IEA based on GABBR1 (Hsa)
- gria2 (glutamate receptor, ionotropic, AMPA 2): implicated via orthology, IEA based on GRIA2 (Hsa)
- taf8 (TATA-box binding protein associated factor 8): implicated via orthology, IEA based on TAF8 (Hsa)
- ube4a (ubiquitination factor E4A): implicated via orthology, IEA based on UBE4A (Hsa)

Further genes annotated to more specific terms (36):
- cacna1c (calcium channel, voltage-dependent, L type, alpha 1C subunit)
- chd3 (chromodomain helicase DNA binding protein 3)
- cntnap2 (contactin associated protein 2)
- dcdc2 (doublecortin domain containing 2)
- dclk1 (doublecortin like kinase 1)
- dclk2 (doublecortin like kinase 2)
- dcx (doublecortin)
- dhx30 (DEAH-box helicase 30)
- dnaaf4 (dynein axonemal assembly factor 4)
- drd4 (dopamine receptor D4)
- eef1d (eukaryotic translation elongation factor 1 delta (guanine nucleotide exchange protein))
- fbxw7 (F-box and WD repeat domain containing 7)
- foxp1 (forkhead box P1)
- gamt (guanidinoacetate N-methyltransferase)
- gon4l (gon-4-like)
- LOC100491574 (F-box/WD repeat-containing protein 7)
- LOC100492569 (F-box/WD repeat-containing protein 7)
- LOC100496047 (F-box/WD repeat-containing protein 7)
- LOC101733582 (F-box/WD repeat-containing protein 7)
- LOC101734025 (F-box/WD repeat-containing protein 7)
- LOC101734139 (F-box/WD repeat-containing protein 7)
- LOC101734255 (F-box/WD repeat-containing protein 7)
- LOC105947157 (F-box/WD repeat-containing protein 7-like)
- LOC108644489 (F-box/WD repeat-containing protein 7)
- LOC116410231 (F-box/WD repeat-containing protein 7-like)
- med16 (mediator complex subunit 16)
- nav3 (neuron navigator 3)
- orai1 (ORAI calcium release-activated calcium modulator 1)
- stim1 (stromal interaction molecule 1)
- tanc1 (tetratricopeptide repeat, ankyrin repeat and coiled-coil containing 1)
- tanc2 (tetratricopeptide repeat, ankyrin repeat and coiled-coil containing 2)
- tiam1 (T cell lymphoma invasion and metastasis)
- tm4sf20 (transmembrane 4 L six family member 20)
- tnpo1 (transportin 1)
- tnpo2 (transportin 2)
- XB5964270 (provisional ortholog of F-box and WD repeat domain containing 7)

Identifier: DOID:93
Synonyms: acquired language disorder; acquired language disorders; language disorders
Parent terms: is a communication disorder
Child terms with annotated genes: neurodevelopmental disorder with variable motor and speech impairment (1); Li-Takada-Miyake syndrome (1); neurodevelopmental disorder with thin corpus callosum, hypotonia, and absent language (1); dyslexia (9); Language Development Disorders (26)
